Organism: Homo sapiens
Source: Harmonizome dataset GeneRIF Biological Term Annotations
Set type: biological term
Association: gene-biological term associations from literature-supported statements describing functions of genes
Measurement: association by literature curation

Genes (7):
RILP, SRC, IL1B, EGFR, RNF11, ZFYVE9, HBEGF

Gene set: egfrs
